# calmodulin-dependent protein kinase activity (GO:0004683)

Organism: Caenorhabditis elegans
Source: WormEnrichr library GO Molecular Function GeneRIF Predicted zscore
Set type: genes predicted for the term from their co-expression with genes already linked to it

Genes (200):
abts-3, acy-1, acy-2, aex-3, amt-3, apt-9, arcp-1, arrd-17, avr-14, bug-1, C03H5.6, C26D10.6, C29H12.6, cab-1, cah-2, cah-6, cal-4, ccb-1, cdka-1, cest-19, cha-1, che-12, che-7, ckr-2, clh-2,
clip-1, cmk-1, cpna-5, dgk-1, dgk-5, DH11.5, dlk-1, dmsr-8, dop-1, dop-2, dop-5, dyc-1, dyn-1, eat-4, egl-19, egl-2, egl-21, egl-8, exc-7, exp-2, F10E7.9, F20D6.8, F21D12.3, F25E5.16, F28E10.1,
F32B5.7, F54E4.3, F54G2.1, F57C7.4, flp-1, flp-9, fmil-1, frm-3, frm-8, gar-2, gbb-1, gbb-2, glb-24, glb-25, glc-3, glr-5, gpa-7, gpr-158, H01G02.3, H10E21.5, H11E01.3, hif-1, ida-1, ilcr-1, inx-1,
irk-1, jip-1, jnk-1, jph-1, K02F2.5, K05F1.6, kcnl-1, kcnl-3, kin-1, kin-2, kin-29, lec-3, lev-10, lgc-38, lgc-39, lgc-56, lgc-58, lge-1, lim-9, lron-14, madd-4, marc-5, mec-1, mec-18, mec-2,
mec-9, mfsd-6, mpz-1, ncx-4, nep-11, nep-21, nep-26, nhr-1, nlp-13, nlp-14, nlp-8, npr-16, npr-18, npr-2, npr-3, nrsn-1, nrx-1, nssp-60, nssp-70, pde-1, pde-4, pdf-1, pdfr-1, pghm-1, pitp-1,
plc-1, pll-1, prhg-1, ptl-1, qui-1, rab-3, rbf-1, rga-6, rgs-6, rhgf-1, rimb-1, rpy-1, sad-1, sbt-1, seb-3, ser-2, shk-1, shl-1, sipa-1, slo-1, slo-2, sng-1, snt-3, snt-4, sol-1,
srsy-2, ssr-2, sto-2, sue-1, syd-1, T06F4.1, T06G6.3, T12A7.2, T13H5.1, T28D6.4, T28D6.5, tag-180, tax-6, tbc-16, tmem-132, tom-1, tpa-1, trk-1, trp-2, twk-17, twk-43, tyra-3, ubc-17, unc-1, unc-10,
unc-103, unc-104, unc-13, unc-14, unc-17, unc-18, unc-2, unc-25, unc-36, unc-41, unc-43, unc-58, unc-7, unc-77, unc-79, unc-80, unc-9, VM106R.1, W05H12.1, Y106G6G.2, Y54G2A.26, Y73F8A.5, ZC581.9, zfh-2, ZK265.7
